microRNA set: FAR2
Species: Homo sapiens
Database: miEAA, NPInter precursor

microRNAs (2):
- hsa-mir-107
- hsa-mir-6838
